# immunodeficiency 85 and autoimmunity

Organism: Homo sapiens
Source: GenCC gene-disease validity submissions

Genes (1):
- TOM1 (target of myb1 membrane trafficking protein): limited (unknown, Labcorp Genetics (formerly Invitae)) PMID:31263572 PMID:32368696; limited (autosomal dominant, PanelApp Australia) PMID:31263572

Identifier: MONDO:0030428
